Organism: Caenorhabditis elegans
Source: WormEnrichr library GO Biological Process GeneRIF Predicted zscore
Set type: genes predicted for the term from their co-expression with genes already linked to it

Genes (200):
apc-17 attf-3 B0464.9 B0511.12 bath-40 bltp-2 bris-1 C01F1.6 C06A1.4 C10G11.6 C14B1.7 C27D9.1 cand-1 cbd-1 cdc-48.1 cdk-2 ced-3 cgh-1 chc-1 cnk-1 cpb-3 cpg-1 cul-3 cye-1 cyld-1
D1044.6 dab-1 dagl-2 deps-1 dgtr-1 dna-2 dock-11 dog-1 drp-1 duo-1 duo-3 ect-2 efa-6 efr-3 egg-3 egg-6 elli-1 F13B12.6 F26F2.7 F26G1.1 F31F6.1 F31F6.3 F41H10.3 F45F2.10 F54E12.2
F56C9.10 F56C9.6 fli-1 fzr-1 gap-3 gex-3 gfat-1 gla-3 gld-1 gld-4 glo-2 gpa-16 gsox-1 hcp-1 hda-1 herd-1 him-1 hpo-40 hrde-1 hst-1 icp-1 inpp-4B K11H3.4 K11H3.8 K12D12.5
kin-4 lab-2 larp-5 lat-1 let-711 let-99 lin-13 lin-36 lin-41 lotr-1 M04F3.5 M106.2 maco-1 maph-1.2 mask-1 math-33 mcm-2 mel-28 memi-1 mep-1 mex-1 mex-5 mip-2 mrp-4 mtm-10
mtm-3 nefr-1 nhl-2 nos-1 nos-3 npp-10 npp-14 npp-7 npp-9 nprt-1 nte-1 ntl-2.2 ntl-3 ntl-9 par-3 par-4 parp-1 pcf-11 perm-1 pipp-4P pis-1 plk-3 pod-1 pold-1 ppm-1.D
pqn-20 ptc-1 puf-10 puf-11 puf-3 puf-5 pup-2 R05H10.3 R06C7.2 R07B7.2 rad-54.L rbm-26 rcor-1 ret-1 rga-3 rga-4 rnp-8 rpn-1 rpn-2 rskn-1 scc-1 sec-31 sel-5 sep-1 sid-1
slmp-1 smc-6 spd-5 spe-39 sqv-5 srgp-1 sumv-1 sur-2 szy-20 T07C4.3 T19B4.5 T26A8.4 taf-6.2 tat-3 tbc-20 tbcd-1 tlk-1 uba-1 ubxn-3 ubxn-6 unc-40 usp-4 usp-5 vab-1 vbh-1
W04A8.6 W06B4.1 wago-1 wago-4 wdr-5.3 wee-1.3 wve-1 Y41D4B.4 Y48G1C.8 Y50D7A.8 Y53C12A.11 Y53F4B.9 Y55B1AR.2 Y56A3A.16 Y57A10A.1 Y57A10A.31 Y59A8B.21 Y65A5A.2 Y77E11A.7 zif-1 ZK688.5 ztf-20 zyg-12 zyg-8 zyg-9

Gene list: regulation of cell development (GO:0060284)
